Transcription factor: SON (SON DNA and RNA binding protein)
Species: Homo sapiens
Database: ChEA3 tissue library, breast
Content: genes co-expressed with the factor in samples of this tissue

Co-expressed genes (300):
CTD-2062A1.2, RPL31P58, SLC41A1, TEX29, CTD-2576D5.2, AC130360.7, RP11-673E1.3, AC007327.6, FCF1P1, RP1-179N16.3, ENO1P2, NWD1, RELL1, CTD-2576D5.3, NBPF8, FAR1P1, FCHSD1, ATP5MFP6, NOD2, RP11-163E9.2, SNRPFP2, JOSD1, RP11-723C11.2, IDI2, RC3H1,
KBTBD6, DLGAP2, SPATA31G1, AL353898.1, RPL23AP6, RP11-525G12.1, POLDIP3, OGFOD3, RPS20P15, RP11-115C21.4, GU182351.11, SERPINB9, PNRC2, EOMES, UBE2D3P2, EDRF1, RP11-1174L13.2, FDPSP4, RP11-334A14.2, RP11-678L1.1, CCDC197, PDXDC1, RPL23AP64, FHIP1B, KIR2DL4,
DNAJB13, PANO1, ZNF394, AC016831.3, AMMECR1, RP11-409K20.7, RNF166, ANKRD18CP, UBR5, CTD-2102P23.1, MARS1, SATB1, MTMR14, RPL21P134, SPATA24, NLRP6, RP11-225N10.3, QRSL1P3, RXFP4, RPS24P14, FRAT1, SETP17, TRBV4-1, PFN1P2, CAVIN4,
CTD-2525I3.8, ODC1, ING3, AURKC, C12orf43, FAR1, AMZ2P2, GOLGA2P10, RP1-145M24.1, RP11-93O14.1, CT45A11P, ATG9A, RP11-382N13.4, GCK, RP11-7F17.1, CTD-3105H18.14, GFOD2, RPL7L1P3, RP11-298A10.2, MT1A, PDXDC2P, ELK3, WDR91, NAGLU, EIF4A2P4,
SLC7A5P2, PPP1R16B, TIMM9P1, RWDD4P1, AMD1P2, RPS19P3, RNF216P1, TUT4, GS1-124K5.10, RP11-119H12.5, FAM117A, PSMD10P1, SAV1, AC087163.2, NDUFB8, CARMIL2, RPL23AP59, ERICH6, C17orf67, RP13-638C3.6, AHCYL2, XXBAC-BPG248L24.12, CCER2, ICOS, RP11-462B18.1,
RP11-175P13.3, FAM86FP, FRG2, MT1XP1, RP11-330H6.5, CBX3P3, IARS2P1, IL23A, HNRNPCP4, AC079807.3, OTUD5, PPIL4, RP11-80H5.5, CCL3, CABLES2, HCG4P8, CRACR2A, GDNF, VPS26A, BICD1P1, MDFIC, RPS28, PPP1R15A, RP4-575N6.2, THOC1,
PRDX3P2, RP11-351I21.6, KLF4P1, IL9RP3, AK6, GAL3ST4, YJU2, EIF4BP6, RP11-98E6.1, CLUHP3, DNAJC27, RP11-18O11.2, PHOSPHO1, RP11-270F18.2, SPMIP3, RP11-809N8.6, SAXO2, TADA2B, RP11-541E12.1, CSNK1G1, ZNF200, AC002310.10, RANGAP1, KCNA3, AMD1,
RP11-159F24.2, DDX43P1, MAML1, ZCWPW2, NONO, OR7E59P, PHF1, AP000687.1, CTD-2083E4.5, AC002400.1, VPS26BP1, ZNF736, RP1-22N22.1, AVIL, ZNF600, KLRC1, RPS2P41, INO80D, GNLY, RFTN1P1, DYNLT4, MARK2P8, RP1-319M7.2, CTD-2528L19.3, COL23A1,
RFX1, JMJD1C, TTLL6, ZNF497, ZNF569, SYTL3, IL2RB, ZNF831, MARK4, RP1-130H16.18, ZNG1F, RP11-536L3.4, ZNF420, ZSCAN12, RP11-1277A3.2, COX4I1P1, CTSW, FBXO46, ZNF8-ERVK3-1, RP11-457K10.2, TRAV5, LDLRAD4, RP11-120J4.1, ACSL4, ZNF808,
IGHV1-46, CIMIP5, BICRAL, PITHD1, KIR2DP1, SNIP1, RP11-807C20.2, CWC25, NXF1, PI4K2A, ZNF646, KIAA1755, RP11-618P13.1, IL9R, PLEKHG2, CENATAC, AC125238.3, SLC35F6, PMS2, ZNF296, RUNX2, ERICH4, CH17-472G23.2, SRGAP2, RP11-458D21.5,
KCTD9, AMPD2, CTC-493P15.2, MRPL38, MRPL32P1, CD69, UBE2G2, ALG12, BCL2L10, SSH2, AKAP17BP, ZDHHC17, NBPF26, CCDC28B, IGHV3-29, GAPDHP15, LRRC74BNL, KRT8P40, TMEM266, ADRA2B, SUMO1P3, FAM161B, PPP1R15B, GLB1, PLEKHM1,
BNIP3P25, C16orf54, SLC2A13, ZNF446, FNTAP2, RP11-144O23.22, SFR1, RP11-390K5.1, RPL7AP7, AC010468.3, RP11-184B22.2, KLHL25, ZNF141, EEIG1, CTCF, SETD2, WDR37, MYO9B, NAA25, RP11-34P13.15, ZFP69B, ENC1, CCDC66, ZNF322, CACNG1
